# peptide alpha-N-acetyltransferase activity (GO:0004596)

Organism: Saccharomyces cerevisiae
Source: YeastEnrichr library GO Molecular Function 2018
Set type: genes annotated to a Gene Ontology molecular function

Genes (10):
MDM20 MAK10 MAK31 NAT5 MAK3 NAT4 NAT1 ARD1 NAT3 YIR042C
